Organism: Caenorhabditis elegans
Source: WormEnrichr library GO Molecular Function GeneRIF Predicted zscore
Set type: genes predicted for the term from their co-expression with genes already linked to it

Genes (200):
pix-1, thoc-5, F25H2.4, lmp-1, bub-3, mdf-2, cec-4, acin-1, swsn-4, T07F10.3, efl-1, lido-9, taf-10, rsp-4, epc-1, nrd-1, arf-1, pkn-1, pqe-1, cdc-14, ccep-97, EEED8.15, ari-1.2, mys-1, ZK1053.4,
tost-1, ham-3, F59E12.9, rtfo-1, dpy-27, pola-1, rbm-22, T05H4.11, cec-5, lnp-1, lin-65, jmjd-2, ceh-21, brc-1, sur-6, inx-2, xpo-1, cdc-25.2, attf-2, top-1, elof-1, ceh-39, swsn-6, npp-18, lin-37,
cdk-4, F10E9.3, Y37E11AL.3, top-2, F48F7.6, pcn-1, pig-1, hel-1, ceh-83, sam-4, C02B10.4, prp-40, adr-1, bud-31, ekl-4, cfim-1, T24H7.2, C06E1.1, vps-72, mcm-7, panl-3, sys-1, snr-1, dscc-1, cyk-4,
apc-11, pen-2, sld-5, C39B5.2, ubc-3, C41D11.9, let-418, htz-1, bet-2, ran-1, Y82E9BR.1, his-72, rpb-7, cdc-5L, snfc-5, dnj-23, C01G6.3, lsy-2, tipn-1, K04G7.1, hlh-2, xnp-1, saps-1, swsn-1, cks-1,
ani-1, D1046.18, mdt-18, cht-1, lin-54, orc-2, inx-3, nrde-3, set-25, T23C6.4, rsp-6, snrp-3, hcp-6, mag-1, lsy-22, mei-1, bra-2, fzy-1, rsp-2, pbrm-1, T05H10.4, sas-6, mig-14, rpa-2, bath-9,
Y82E9BR.17, lin-35, bra-1, pkhm-2, F36D3.1, Y4C6B.1, alg-2, chaf-1, atz-1, hmg-1.2, ung-1, die-1, hda-3, capg-1, atg-16.1, erh-2, Y42H9AR.4, grp-1, lin-15B, prp-19, zen-4, asd-1, unc-37, rif-1.1, kle-2,
hmg-4, ZK484.3, spdl-1, ztf-29, F54D5.5, sms-2, K05C4.7, flh-3, B0205.1, Y69A2AR.28, lin-53, glb-26, ced-9, dao-5, cec-8, F52D10.2, M02D8.3, gfl-1, baz-2, tam-1, C36B1.14, chdp-1, cdt-1, citk-1, sex-1,
F22B5.10, sdc-1, cyb-1, jhdm-1, mrg-1, kin-10, hrpa-1, dpff-1, tba-1, F13A7.14, E02D9.1, cdl-1, rfc-3, smo-1, pap-1, mis-12, C35E7.5, swan-1, pcmd-1, F53H1.4, hrpf-2, fbxc-51, set-10, swsn-7, dpy-26

Gene set: N-methyltransferase activity (GO:0008170)
